# MP:0002192 hydrops fetalis

Organism: Mus musculus
Source: Enrichr library MGI Mammalian Phenotype 2017
Set type: genes associated with a phenotype

Genes (68):
Tbx2, Foxm1, Zfp260, Arf6, Uhrf2, Hba, Pcnt, Rock1, Bmp10, Dock1, Tbx1, Dph1, Ewsr1, Ece1, Adm, Mmachc, Osr1, Podxl, Ggnbp2, Tcf7l1, Npr1, Nf1, Crk, Psph, Zfpm2,
Cop1, Tfrc, Lhx2, Psen1, Tbx5, Adamts6, Tab1, Pkd2, Ywhaz, Foxc1, Cited2, Vegfc, Rictor, Tsc1, Cxcr4, Ptpn11, Cdk4, Laptm4b, Ift140, Ptprs, Gata4, Pdgfra, Fgf15, Calcrl, Eya4,
Foxp1, Prdm12, Hlx, Igf1r, Casq2, Chrd, Fes, Zeb1, Gnas, Sox4, Pkd1, Pdgfrb, Sympk, Dpf2, Flt4, Tgfb3, Wnt6, Csnk2a1
